Gene set: TG(14:0/20:3(5Z,8Z,11Z)/18:3(9Z,12Z,15Z))
Species: Homo sapiens
Database: Harmonizome dataset HMDB Metabolites of Enzymes
Link: http://www.hmdb.ca/metabolites/HMDB42444
Set type: metabolite
Association: protein-metabolite associations by manual literature curation
Measurement: association by literature curation

Genes (34):
- APOA1 (apolipoprotein A1)
- APOA4 (apolipoprotein A4)
- APOA5 (apolipoprotein A5)
- APOB (apolipoprotein B)
- APOC3 (apolipoprotein C3)
- APOE (apolipoprotein E)
- CD36 (CD36 molecule (CD36 blood group))
- CEL (carboxyl ester lipase)
- CES1 (carboxylesterase 1)
- CETP (cholesteryl ester transfer protein)
- CPT1A (carnitine palmitoyltransferase 1A)
- CPT1B (carnitine palmitoyltransferase 1B)
- CPT2 (carnitine palmitoyltransferase 2)
- DGAT1 (diacylglycerol O-acyltransferase 1)
- DGAT2 (diacylglycerol O-acyltransferase 2)
- LIPA (lipase A, lysosomal acid type)
- LIPC (lipase C, hepatic type)
- LIPE (lipase E, hormone sensitive type)
- LIPF (lipase F, gastric type)
- LIPG (lipase G, endothelial type)
- LPL (lipoprotein lipase)
- MGLL (monoglyceride lipase)
- MOGAT1 (monoacylglycerol O-acyltransferase 1)
- MOGAT2 (monoacylglycerol O-acyltransferase 2)
- MOGAT3 (monoacylglycerol O-acyltransferase 3)
- MTTP (microsomal triglyceride transfer protein)
- P4HB (prolyl 4-hydroxylase subunit beta)
- PLB1 (phospholipase B1)
- PNLIP (pancreatic lipase)
- PNLIPRP1 (pancreatic lipase related protein 1)
- PNLIPRP2 (pancreatic lipase related protein 2 (gene/pseudogene))
- PNPLA3 (patatin like domain 3, 1-acylglycerol-3-phosphate O-acyltransferase)
- PNPLA4 (patatin like domain 4, phospholipase and triacylglycerol lipase)
- SLC27A1 (solute carrier family 27 member 1)
